Disease: congenital enteropathy due to enteropeptidase deficiency
Species: Homo sapiens
Database: GenCC gene-disease validity submissions
Identifier: MONDO:0009173

Genes (1):
- TMPRSS15 (transmembrane serine protease 15): strong (autosomal recessive, Ambry Genetics); strong (autosomal recessive, Labcorp Genetics (formerly Invitae)) PMID:1197523 PMID:11719902; supportive (autosomal recessive, Orphanet) PMID:11719902; strong (autosomal recessive, PanelApp Australia) PMID:11719902 PMID:33061943
